Organism: Aspergillus nidulans FGSC A4
Source: Gene Ontology annotations
Aspect: biological process
Evidence codes: IBA biological aspect of ancestor

Genes annotated directly: involved in, IBA (4):
- ANIA_08912 (uncharacterized protein)
- ANIA_10692 (uncharacterized protein)
- ANIA_02465 (uncharacterized protein)
- ANIA_04316 (putative MFS myo-inositol transporter)

GO term: myo-inositol import across plasma membrane
The directed movement of myo-inositol from outside of a cell, across the plasma membrane and into the cytosol.
Identifier: GO:1904679
Synonyms: myo-inositol import into cell
Parent terms: is a polyol transmembrane transport; is a myo-inositol transport; is a import across plasma membrane
